Transcription factor: TCF3 (transcription factor 3)
Species: Homo sapiens
Database: ChEA3 tissue library, pancreas
Content: genes co-expressed with the factor in samples of this tissue

Co-expressed genes (300):
EPHB4, CTB-50L17.10, KHSRP, ZNF768, RNF44, NACC1, CARM1, MEX3D, PRKCSH, RTN4R, ATXN7L3, DBN1, PLCG1, UBQLN4, EFNA2, CTBP2, ZNF74, MLLT1, MAZ, MARCKSL1, FBXL19, CSNK1G2, PPP1R26, CBX2, PTBP1,
SAMD1, ZNF219, TTYH3, HOMER3, SMARCA4, ILF3, LLGL1, RCC2, SOX9, CHERP, MOGS, SEPTIN9, MEX3A, RBM10, IGF2BP2, TET3, SPHK2, FZD2, ERF, PRAG1, ARHGAP39, WIZ, BTBD2, MIER2, NR2F6,
CNN2, TGIF2, ANKRD13B, BIN1, NADK, ADAMTS7, ARHGEF19, SIX5, FZD7, MORC2, PALM, PBX2, SMO, PELP1, B4GALT2, FOXK2, LIMK1, KIF7, DAZAP1, CEP131, SEMA6C, MBD3, TOP3B, CTXN1, CAMKK2,
LMNB2, HYAL2, ZC3H18, GPS1, CAMSAP3, PLPPR3, HCFC1, MAP2K2, MPST, TMEM94, INPPL1, TCF7L1, MTA1, KDM2B, SF3A2, ARID3B, PLD2, TNFRSF10B, EHMT2, DOT1L, NCLN, CDK16, MMP15, DNAAF5, REXO1,
LRRC45, SPINDOC, RP11-22B23.1, FKBP10, PCBP4, TBC1D16, MOV10, HIC2, FGFRL1, PATZ1, FGFR4, EPHA1, SBK1, RAVER1, PHRF1, PTMS, B4GALNT4, PRR5-ARHGAP8, PRR5, TYRO3, CTC-281F24.5, CASKIN2, TRIM28, SH3BP1, VASP,
IFT140, ZNF282, UPF1, NFE2L3, CDAN1, MAML1, ZNF703, XYLT2, ACTG1, DDAH2, POLD1, FBRSL1, METRNL, ZNF764, RTL10, AP2A1, EFNA4, CCNJL, CGN, CHAF1A, ZMYM3, TOB2, FOXA1, SOX12, NECTIN2,
NINL, SEMA6B, MEN1, TCOF1, USP21, CBARP, SMPD4, SEMA4C, ADAMTSL5, ZMYND19, ATAD3A, STRN4, POLE, ULK1, SCAMP4, TRAF4, EDC4, MAN2B1, RPAP1, PEX14, PRR12, CARD10, STK11, CRAMP1, ZC3H4,
HEPH, AKAP1, DDX54, PABPN1, RAB34, RTKN, POLRMT, ENTREP3, RFNG, RCOR2, MED25, DBNDD1, GATA4, NT5DC2, IGF2BP1, ADCY6, INPP5E, ZNF444, CNOT3, RFX1, PLCB3, HMG20B, THOP1, MYO1C, DCAF15,
KDM4B, PKDCC, XXYLT1, P3H4, AKT1, TAB1, LAMB2, ARID3A, ISYNA1, SSC4D, OTUD5, TANC1, APC2, NELFA, ORAI1, CACNB3, CDH24, CLUH, NUP62, ZNF646, MED22, NECAB3, RNF215, IGDCC4, PARD6G,
KCTD15, BCORL1, EXOC7, EEF2, ZNF696, STK25, TRIOBP, DACT2, ZNF574, NTN3, FAM171A2, ERCC2, TRIM11, AJUBA, LBX2, NLGN2, MAP2K7, FGD6, RAB43, FBXW9, NSD2, MEGF8, SPTAN1, SCRIB, TMEM132A,
ATXN2L, IER5L, RPUSD1, C2CD4C, LPAR2, ACTMAP, NELFB, ARHGEF18, CTD-2021A8.2, GALK1, COL18A1, SPATA20, ZNF579, INTS1, SH3GL1, FBXO46, CACTIN, GTPBP3, HSPG2, EHMT1, CPSF4, KMT2B, NEURL4, PHETA1, SCAF1,
MAD1L1, GIPC1, RIPK4, NCKAP5L, COLGALT1, KLHL25, KCTD17, PRRC2A, BICRA, ANKRD9, CBS, TOP1MT, MYO18A, THBS3, TRAP1, TUBB4A, PPP1R9B, ASXL1, TTLL4, ZBTB12, SKI, PLCXD1, FAAP100, TRMT2A, SLC29A2
